Gene set: mgmt
Species: Homo sapiens
Database: Harmonizome dataset GeneRIF Biological Term Annotations
Description: O-6-methylguanine-DNA methyltransferase.  (NCBI Entrez Gene Database, 4255)
Set type: biological term
Association: gene-biological term associations from literature-supported statements describing functions of genes
Measurement: association by literature curation

Genes (66):
- MTHFR (methylenetetrahydrofolate reductase)
- APEX1 (apurinic/apyrimidinic endodeoxyribonuclease 1)
- MSH2 (mutS homolog 2)
- PTEN (phosphatase and tensin homolog)
- ABCG2 (ATP binding cassette subfamily G member 2 (JR blood group))
- MYC (MYC proto-oncogene, bHLH transcription factor)
- GATA6 (GATA binding protein 6)
- KRAS (KRas proto-oncogene, GTPase)
- BRAF (B-Raf proto-oncogene, serine/threonine kinase)
- XPC (XPC complex subunit, DNA damage recognition and repair factor)
- CASP8 (caspase 8)
- WIF1 (Wnt inhibitory factor 1)
- TIMP3 (TIMP metallopeptidase inhibitor 3)
- BIRC5 (baculoviral IAP repeat containing 5)
- HPRT1 (hypoxanthine phosphoribosyltransferase 1)
- RASSF1 (Ras association domain family member 1)
- CDKN2B (cyclin dependent kinase inhibitor 2B)
- BRCA1 (BRCA1 DNA repair associated)
- PARP1 (poly(ADP-ribose) polymerase 1)
- XRCC1 (X-ray repair cross complementing 1)
- CDH1 (cadherin 1)
- MLH1 (mutL homolog 1)
- GLS2 (glutaminase 2)
- ESR1 (estrogen receptor 1)
- RASSF2 (Ras association domain family member 2)
- GSTP1 (glutathione S-transferase pi 1)
- MSH6 (mutS homolog 6)
- RARA (retinoic acid receptor alpha)
- ERCC2 (ERCC excision repair 2, TFIIH core complex helicase subunit)
- MIR221 (microRNA 221)
- BCL2L2 (BCL2 like 2)
- MIR222 (microRNA 222)
- SFRP1 (secreted frizzled related protein 1)
- CD151 (CD151 molecule (Raph blood group))
- CDKN2A (cyclin dependent kinase inhibitor 2A)
- TP53 (tumor protein p53)
- CHI3L1 (chitinase 3 like 1)
- ABCB1 (ATP binding cassette subfamily B member 1)
- RARB (retinoic acid receptor beta)
- MKI67 (marker of proliferation Ki-67)
- IDH2 (isocitrate dehydrogenase (NADP(+)) 2)
- EGFR (epidermal growth factor receptor)
- PIK3CA (phosphatidylinositol-4,5-bisphosphate 3-kinase catalytic subunit alpha)
- PROM1 (prominin 1)
- DAPK1 (death associated protein kinase 1)
- MDM2 (MDM2 proto-oncogene)
- TMEFF2 (transmembrane protein with EGF like and two follistatin like domains 2)
- TERT (telomerase reverse transcriptase)
- YBX1 (Y-box binding protein 1)
- HIF1A (hypoxia inducible factor 1 subunit alpha)
- PDGFB (platelet derived growth factor subunit B)
- SFRP2 (secreted frizzled related protein 2)
- ZMYND10 (zinc finger MYND-type containing 10)
- IDH1 (isocitrate dehydrogenase (NADP(+)) 1)
- PMS2 (PMS1 homolog 2, mismatch repair system component)
- AKT1 (AKT serine/threonine kinase 1)
- HIC1 (HIC ZBTB transcriptional repressor 1)
- GPR26 (G protein-coupled receptor 26)
- FHIT (fragile histidine triad diadenosine triphosphatase)
- GSTM1 (glutathione S-transferase mu 1)
- MGMT (O-6-methylguanine-DNA methyltransferase)
- APC (APC regulator of Wnt signaling pathway)
- RB1 (RB transcriptional corepressor 1)
- PRKDC (protein kinase, DNA-activated, catalytic subunit)
- IFNB1 (interferon beta 1)
- RUNX3 (RUNX family transcription factor 3)
